Disease: Hereditary Autoinflammatory Diseases
Species: Homo sapiens
Database: DisGeNET, curated associations
UMLS: C0751422
Class: Disease or Syndrome

Associated genes (7):
- MEFV (MEFV innate immunity regulator, pyrin): score 0.36; GENOMICS_ENGLAND; 1 papers
- TNFRSF1A (TNF receptor superfamily member 1A): score 0.34; GENOMICS_ENGLAND; 1 papers
- NLRP3 (NLR family pyrin domain containing 3): score 0.33; GENOMICS_ENGLAND; 0 papers
- NLRC4 (NLR family CARD domain containing 4): score 0.31; CTD; 2 papers
- MVK (mevalonate kinase): score 0.30; GENOMICS_ENGLAND; 0 papers
- TNFAIP3 (TNF alpha induced protein 3): score 0.30; CTD; 1 papers
- LPIN2 (lipin 2): score 0.30; GENOMICS_ENGLAND; 1 papers
